acetylcholine transmembrane transporter activity
Bos taurus, Gene Ontology annotations

Enables the transfer of acetylcholine from one side of a membrane to the other. Acetylcholine is an acetic acid ester of the organic base choline and functions as a neurotransmitter, released at the synapses of parasympathetic nerves and at neuromuscular junctions.

Identifier: GO:0005277
Parent terms: is a neurotransmitter transmembrane transporter activity; is a acetate ester transmembrane transporter activity
Child terms with annotated genes: acetylcholine:proton antiporter activity (1)
Aspect: molecular function
Evidence codes: IEA electronic annotation; ISS sequence or structural similarity

Genes annotated directly (3):
- SLC22A2 (solute carrier family 22 member 2): enables, IEA
- SLC22A4 (solute carrier family 22 member 4): enables, IEA
- SLC22A1 (solute carrier family 22 member 1): enables, ISS; IEA

Further genes annotated to more specific terms (1):
SLC18A3
